Organism: Schizosaccharomyces pombe
Source: PomBase single-locus phenotype annotations (part 3 of 7)

Genes whose perturbation gives this phenotype, continued:
- hsp90: hsp90-G84C (amino_acid_mutation, Not assayed or wild type, cell growth assay) PMID:7813446; hsp90delta (deletion, microscopy) PMID:20473289; hsp90delta (deletion, microscopy) PMID:23697806; 2 more
- hsr1: hsr1+ (wild_type, Overexpression, cell growth assay) PMID:21340088
- htb1: htb1delta (deletion, microscopy) PMID:20473289; htb1delta (deletion, microscopy) PMID:23697806
- hub1: hub1-KK (amino_acid_deletion_and_mutation, Not assayed or wild type, cell growth assay) PMID:15620657; hub1-4 (nucleotide_mutation, Not assayed or wild type, cell growth assay) PMID:15620657; hub1delta70-73 (partial_amino_acid_deletion, Not assayed or wild type, cell growth assay) PMID:15620657; 3 more
- hus5: hus5delta (deletion, microscopy) PMID:20473289
- hxk2: hxk2delta (deletion, microscopy) PMID:20473289; hxk2delta (deletion, microscopy) PMID:23697806
- iba57: iba57delta (deletion, microscopy) PMID:20473289; iba57delta (deletion, microscopy) PMID:23697806
- idi1: idi1delta (deletion, microscopy) PMID:20473289; idi1delta (deletion, microscopy) PMID:23697806
- ies6: ies6delta (deletion, cell growth assay) PMID:19933844
- ima1: ima1+ (wild_type, Overexpression, cell growth assay) PMID:21340088
- img1 (mitochondrial 54S ribosomal protein bL19m): img1delta (deletion, microscopy) PMID:20473289; img1delta (deletion, microscopy) PMID:23697806
- imp1: imp1delta (deletion, cell growth assay) PMID:15116432
- imp3: imp3delta (deletion, microscopy) PMID:20473289; imp3delta (deletion, microscopy) PMID:23697806
- imp4 (U3 snoRNP-associated protein Imp4): imp4delta (deletion, microscopy) PMID:20473289; imp4delta (deletion, microscopy) PMID:23697806
- ini1: ini1delta (deletion, microscopy) PMID:20473289; ini1delta (deletion, microscopy) PMID:23697806
- ino80: ino80delta (deletion, microscopy) PMID:20473289; ino80delta (deletion, microscopy) PMID:23697806; ino80delta (deletion, Plasmid maintenance assay) PMID:19933844
- ipa1: ipa1delta (deletion, microscopy) PMID:20473289; ipa1delta (deletion, microscopy) PMID:23697806
- ipi1: ipi1delta (deletion, microscopy) PMID:20473289; ipi1delta (deletion, microscopy) PMID:23697806
- ipp1: ipp1delta (deletion, microscopy) PMID:20473289; ipp1delta (deletion, microscopy) PMID:23697806
- irs1: irs1delta (deletion, microscopy) PMID:20473289; irs1delta (deletion, microscopy) PMID:23697806
- isa1: isa1delta (deletion, microscopy) PMID:20473289; isa1delta (deletion, microscopy) PMID:23697806
- isa2: isa2delta (deletion, microscopy) PMID:20473289; isa2delta (deletion, microscopy) PMID:23697806
- isd11: isd11delta (deletion, microscopy) PMID:20473289; isd11delta (deletion, microscopy) PMID:23697806
- ish1: ish1+ (wild_type, Overexpression, cell growth assay) PMID:11751918
- ism1: ism1delta (deletion, microscopy) PMID:20473289; ism1delta (deletion, microscopy) PMID:23697806
- isp3: isp3delta (deletion, cell growth assay) PMID:15797925
- iss1: iss1delta (deletion, microscopy) PMID:20473289; iss1delta (deletion, microscopy) PMID:23697806; iss1delta (deletion, cell growth assay) PMID:23980030
- itr2: itr2delta (deletion, microscopy) PMID:23697806; itr2delta (deletion, cell growth assay) PMID:9560432
- its3: its3delta (deletion, microscopy) PMID:20473289; its3delta (deletion, microscopy) PMID:23697806; its3delta (deletion, cell growth assay) PMID:23028742; 3 more
- its8: its8delta (deletion, microscopy) PMID:20473289; its8delta (deletion, microscopy) PMID:23697806
- jac1: jac1-P99A (amino_acid_mutation, Overexpression, cell growth assay) PMID:26545917; jac1-H98A (amino_acid_mutation, Overexpression, cell growth assay) PMID:26545917; jac1-D100A (amino_acid_mutation, Overexpression, cell growth assay) PMID:26545917; 2 more
- jmj3 (Lid2 complex histone demethylase H3-K36 subunit Jmj3): jmj3delta (deletion, microscopy) PMID:20473289; jmj3delta (deletion, microscopy) PMID:23697806
- kap104: kap104delta (deletion, microscopy) PMID:23697806; kap104+ (wild_type, Overexpression, cell growth assay) PMID:21340088
- kap109: kap109delta (deletion, microscopy) PMID:20473289; kap109delta (deletion, microscopy) PMID:23697806; kap109delta (deletion, cell growth assay) PMID:15116432
- kap111: kap111delta (deletion, cell growth assay) PMID:15116432
- kap95: kap95+ (wild_type, Overexpression, cell growth assay) PMID:21340088; kap95delta (deletion, microscopy) PMID:20473289; kap95delta (deletion, cell growth assay) PMID:20519959; 2 more
- kcs1: kcs1-S761F (amino_acid_mutation, Not assayed or wild type, cell growth assay) PMID:38133430; kcs1delta (deletion, microscopy) PMID:20473289; kcs1delta (deletion, microscopy) PMID:23697806; 1 more
- kei1: kei1delta (deletion, microscopy) PMID:20473289; kei1delta (deletion, microscopy) PMID:23697806
- kgd1: kgd1delta (deletion, cell growth assay) PMID:15797925
- kin17 (KIN17-like protein): kin17delta (deletion, microscopy) PMID:20473289; kin17delta (deletion, microscopy) PMID:23697806
- klp2: klp2+ (wild_type, Overexpression, cell growth assay) PMID:29167352
- klp5: klp5+ (wild_type, Overexpression, cell growth assay) PMID:21340088; klp5+ (wild_type, Overexpression, cell growth assay) PMID:11967147
- klp6: klp6+ (wild_type, Overexpression, cell growth assay) PMID:11967147
- klp9: klp9-delta92C (partial_amino_acid_deletion, Not assayed or wild type, cell growth assay) PMID:31089172
- kms2 (protein Kms2): kms2delta (deletion, microscopy) PMID:23697806; kms2+ (wild_type, Overexpression, cell growth assay) PMID:21340088
- knh1: knh1delta (deletion, microscopy) PMID:20473289; knh1delta (deletion, microscopy) PMID:23697806
- krp1: krp1delta (deletion, microscopy) PMID:20473289; krp1delta (deletion, microscopy) PMID:23697806; krp1-F425S (amino_acid_mutation, Not assayed or wild type, cell growth assay) PMID:10931354
- krs1: krs1delta (deletion, microscopy) PMID:20473289; krs1delta (deletion, microscopy) PMID:23697806
- ksg1: ksg1delta (deletion, microscopy) PMID:20473289; ksg1delta (deletion, microscopy) PMID:23697806; ksg1delta (deletion, cell growth assay) PMID:10071224
- ksh1: ksh1delta (deletion, cell growth assay) PMID:21270388
- las1: las1delta (deletion, microscopy) PMID:20473289; las1delta (deletion, microscopy) PMID:23697806
- lcb1: lcb1delta (deletion, microscopy) PMID:20473289; lcb1delta (deletion, microscopy) PMID:23697806
- lcb2 (serine palmitoyltransferase Lcb2): lcb2delta (deletion, microscopy) PMID:20473289; lcb2delta (deletion, microscopy) PMID:23697806
- lcp5 (U3 snoRNP-associated protein Lcp5): lcp5delta (deletion, microscopy) PMID:20473289; lcp5delta (deletion, microscopy) PMID:23697806
- lea1: lea1delta (deletion, microscopy) PMID:20473289; lea1delta (deletion, microscopy) PMID:23697806
- lid2: lid2delta (deletion, microscopy) PMID:20473289; lid2delta (deletion, microscopy) PMID:23697806
- lip5: lip5delta (deletion, microscopy) PMID:20473289; lip5delta (deletion, microscopy) PMID:23697806
- lrs1: lrs1delta (deletion, microscopy) PMID:20473289; lrs1delta (deletion, microscopy) PMID:23697806
- lsd2: lsd2-N5 (partial_amino_acid_deletion, Knockdown, cell growth assay) PMID:32295063; lsd2-N3 (partial_amino_acid_deletion, Knockdown, cell growth assay) PMID:32295063; lsd2delta (deletion, microscopy) PMID:20473289; 3 more
- lsh1: lsh1delta (deletion, microscopy) PMID:20473289; lsh1delta (deletion, microscopy) PMID:23697806
- lsm2: lsm2delta (deletion, microscopy) PMID:20473289; lsm2delta (deletion, microscopy) PMID:23697806
- lsm3: lsm3delta (deletion, microscopy) PMID:20473289; lsm3delta (deletion, microscopy) PMID:23697806
- lsm4: lsm4delta (deletion, microscopy) PMID:20473289; lsm4delta (deletion, microscopy) PMID:23697806
- lsm5: lsm5delta (deletion, microscopy) PMID:20473289; lsm5delta (deletion, microscopy) PMID:23697806
- lsm6 (U6 snRNP-associated protein Lsm6): lsm6delta (deletion, microscopy) PMID:20473289; lsm6delta (deletion, microscopy) PMID:23697806
- lsm7: lsm7delta (deletion, microscopy) PMID:20473289; lsm7delta (deletion, microscopy) PMID:23697806
- lto1: lto1delta (deletion, microscopy) PMID:20473289; lto1delta (deletion, microscopy) PMID:23697806
- luc7: luc7delta (deletion, microscopy) PMID:20473289; luc7delta (deletion, microscopy) PMID:23697806
- lyr2 (mitochondrial LYR family protein Lyr2): lyr2delta (deletion, microscopy) PMID:20473289; lyr2delta (deletion, microscopy) PMID:23697806
- lyr3 (LYR family protein): lyr3delta (deletion, microscopy) PMID:20473289; lyr3delta (deletion, microscopy) PMID:23697806
- lys7: lys7delta (deletion, cell growth assay) PMID:12127488
- maa1: maa1delta (deletion, cell growth assay) PMID:31641022
- mak1: mak1+ (wild_type, Overexpression, cell growth assay) PMID:21340088
- mak16: mak16delta (deletion, microscopy) PMID:20473289; mak16delta (deletion, microscopy) PMID:23697806
- mak5: mak5delta (deletion, microscopy) PMID:20473289; mak5delta (deletion, microscopy) PMID:23697806
- mal2: mal2-1 (amino_acid_mutation, Not assayed or wild type, cell growth assay) PMID:12242294; mal2delta (deletion, microscopy) PMID:20473289; mal2delta (deletion, microscopy) PMID:23697806
- mal3: mal3(1-241) (partial_amino_acid_deletion, Overexpression, cell growth assay) PMID:32441227; mal3-Q89R (amino_acid_mutation, Overexpression, cell growth assay) PMID:32441227; mal3+ (wild_type, Overexpression, cell growth assay) PMID:9348288; 1 more
- mam33: mam33delta (deletion, microscopy) PMID:20473289; mam33delta (deletion, microscopy) PMID:23697806
- man1: man1+ (wild_type, Overexpression, cell growth assay) PMID:21340088
- mas2: mas2delta (deletion, microscopy) PMID:20473289; mas2delta (deletion, microscopy) PMID:23697806
- mas5: mas5delta (deletion, cell growth assay) PMID:15797925; mas5delta (deletion, cell growth assay) PMID:33225241
- mcb1 (mini-chromosome maintenance complex-binding protein mcb1): mcb1-D6 (partial_amino_acid_deletion, Not assayed or wild type, cell growth assay) PMID:21813639; mcb1-D78 (partial_amino_acid_deletion, Not assayed or wild type, cell growth assay) PMID:21813639; mcb1-D5 (partial_amino_acid_deletion, Not assayed or wild type, cell growth assay) PMID:21813639; 7 more
- mcl1: cos1-86 (partial_amino_acid_deletion, Not assayed or wild type, cell growth assay) PMID:18493607; mcl1+ (wild_type, Knockdown, cell growth assay) PMID:15643072; cos1-7 (amino_acid_mutation, Not assayed or wild type, cell growth assay) PMID:18493607; 6 more
- mcm2: mcm2delta (deletion, microscopy) PMID:20473289; mcm2delta (deletion, microscopy) PMID:23697806; mcm2delta (deletion, cell growth assay) PMID:8298187; 1 more
- mcm3: mcm3delta (deletion, microscopy) PMID:20473289; mcm3delta (deletion, microscopy) PMID:23697806
- mcm4: mcm4-c106 (partial_amino_acid_deletion, Not assayed or wild type, cell growth assay) PMID:18753627; mcm4+ (wild_type, Overexpression, cell growth assay) PMID:21340088; mcm4-DA (amino_acid_mutation, Not assayed or wild type, cell growth assay) PMID:11973289; 6 more
- mcm5: mcm5delta (deletion, microscopy) PMID:20473289; mcm5delta (deletion, microscopy) PMID:23697806; mcm5delta (deletion, cell growth assay) PMID:8298187
- mcm6: mcm6-deltaCter-KS-AA (amino_acid_deletion_and_mutation, Not assayed or wild type, cell growth assay) PMID:11973289; mcm6delta (deletion, microscopy) PMID:20473289; mcm6delta (deletion, microscopy) PMID:23697806; 4 more
- mcm7: mcm7-KA (amino_acid_mutation, Not assayed or wild type, cell growth assay) PMID:11973289; mcm7-47 (amino_acid_mutation, Not assayed or wild type, cell growth assay) PMID:11606526; mcm7delta (deletion, microscopy) PMID:20473289; 3 more
- mcp60: mcp60delta (deletion, microscopy) PMID:23697806; mcp60- (disruption, Knockdown, cell growth assay) PMID:8566770
- mcs2: mcs2delta (deletion, microscopy) PMID:20473289; mcs2delta (deletion, microscopy) PMID:23697806; mcs2delta (deletion, cell growth assay) PMID:8467814
- mcs4: mcs4+ (wild_type, Overexpression, cell growth assay) PMID:9136929
- mcs6: mcs6::ura4+ (disruption, Null, cell growth assay) PMID:8557036; mcs6delta (deletion, microscopy) PMID:20473289; mcs6delta (deletion, microscopy) PMID:23697806
- mdj1: mdj1delta (deletion, microscopy) PMID:20473289; mdj1delta (deletion, microscopy) PMID:23697806; mdj1+ (wild_type, Overexpression, cell growth assay) PMID:21340088
- mdl1: mdl1+ (wild_type, Overexpression, cell growth assay) PMID:21340088
- mdm10: mdm10delta (deletion, microscopy) PMID:20473289; mdm10delta (deletion, microscopy) PMID:23697806
- mdm12: mdm12delta (deletion, microscopy) PMID:20473289; mdm12delta (deletion, microscopy) PMID:23697806
- mdm28 (putative potassium ion transporter Mdm28): mdm38delta (deletion, microscopy) PMID:20473289; mdm38delta (deletion, microscopy) PMID:23697806
- mdm34: mdm34delta (deletion, microscopy) PMID:20473289; mdm34delta (deletion, microscopy) PMID:23697806
- mdm35: mdm35delta (deletion, microscopy) PMID:20473289; mdm35delta (deletion, microscopy) PMID:23697806
- mdn1: mdn1delta (deletion, microscopy) PMID:20473289; mdn1delta (deletion, microscopy) PMID:23697806
- med11: med11delta (deletion, microscopy) PMID:20473289; med11delta (deletion, microscopy) PMID:23697806
- med14: med14delta (deletion, microscopy) PMID:20473289; med14delta (deletion, microscopy) PMID:23697806
- med15: med15delta (deletion, microscopy) PMID:20473289; med15delta (deletion, microscopy) PMID:23697806
- med18: sep11-556 (unknown, Not assayed or wild type, microscopy) PMID:10392445
- med7: med7delta (deletion, microscopy) PMID:20473289; med7delta (deletion, microscopy) PMID:23697806
- med8: sep15-598 (unknown, Not assayed or wild type, microscopy) PMID:10392445; med8delta (deletion, microscopy) PMID:11191205; med8delta (deletion, microscopy) PMID:20473289; 1 more
- med9: med9delta (deletion, microscopy) PMID:20473289; med9delta (deletion, microscopy) PMID:23697806
- mef1: gfm1delta (deletion, microscopy) PMID:20473289; gfm1delta (deletion, microscopy) PMID:23697806
- mei2: mei2-SATA (amino_acid_mutation, Overexpression, cell growth assay) PMID:9062192
- mek1: mek1+ (wild_type, Overexpression, cell growth assay) PMID:21340088
- mes1: mes1+ (wild_type, Overexpression, cell growth assay) PMID:15791259
- met7: met7delta (deletion, microscopy) PMID:20473289; met7delta (deletion, microscopy) PMID:23697806
- met9: met9delta (deletion, microscopy) PMID:20473289; met9delta (deletion, cell growth assay) PMID:20519959; met9delta (deletion, microscopy) PMID:23697806; 1 more
- mge1: mge1delta (deletion, microscopy) PMID:20473289; mge1delta (deletion, microscopy) PMID:23697806
- mgm101: mgm101delta (deletion, microscopy) PMID:20473289; mgm101delta (deletion, microscopy) PMID:23697806
- mhr1: mhr1delta (deletion, microscopy) PMID:20473289; mhr1delta (deletion, microscopy) PMID:23697806
- mia40: mia40delta (deletion, microscopy) PMID:20473289; mia40delta (deletion, microscopy) PMID:23697806
- mid1: mid1-42 (unknown, Not assayed or wild type, cell growth assay) PMID:9649519; mid1-DC1 (unknown, Not assayed or wild type, cell growth assay) PMID:9649519; mid1-18 (amino_acid_mutation, Not assayed or wild type, cell growth assay) PMID:9649519; 4 more
- mik1: mik1+ (wild_type, Overexpression, cell growth assay) PMID:21340088
- mim2 (protein mim2): mim2delta (deletion, cell growth assay) PMID:21270388
- mip1: mip1-15 (partial_amino_acid_deletion, Knockdown, cell growth assay) PMID:10648609; mip1delta (deletion, microscopy) PMID:20473289; mip1delta (deletion, microscopy) PMID:23697806
- mis12: mis12-537 (amino_acid_mutation, Not assayed or wild type, cell growth assay) PMID:12773390; mis12delta (deletion, microscopy) PMID:20473289; mis12delta (deletion, microscopy) PMID:23697806; 1 more
- mis13: mis13delta (deletion, microscopy) PMID:20473289; mis13delta (deletion, microscopy) PMID:23697806; mis13delta (deletion, cell growth assay) PMID:15502821
- mis14: mis14delta (deletion, microscopy) PMID:20473289; mis14delta (deletion, microscopy) PMID:23697806
- mis15: mis15delta (deletion, microscopy) PMID:20473289; mis15delta (deletion, microscopy) PMID:23697806
- mis16: mis16delta (deletion, microscopy) PMID:20473289; mis16delta (deletion, microscopy) PMID:23697806; mis16delta (deletion, microscopy) PMID:15369671
- mis17: mis17delta (deletion, microscopy) PMID:20473289; mis17delta (deletion, microscopy) PMID:23697806; mis17-362 (amino_acid_mutation, Not assayed or wild type, microscopy) PMID:30967422
- mis18: mis18-818 (amino_acid_mutation, Not assayed or wild type, cell growth assay) PMID:24774534; mis18delta (deletion, microscopy) PMID:20473289; mis18delta (deletion, microscopy) PMID:23697806; 2 more
- mis19: mis19delta (deletion, microscopy) PMID:20473289; mis19delta (deletion, microscopy) PMID:23697806; mis19delta (deletion, microscopy) PMID:24774534; 1 more
- mis3: mis3delta (deletion, microscopy) PMID:20473289; mis3delta (deletion, microscopy) PMID:23697806; mis3delta (deletion, cell growth assay) PMID:10947840
- mis4: mis4delta (deletion, microscopy) PMID:20473289; mis4delta (deletion, microscopy) PMID:23697806
- mis6: mis6-302 (amino_acid_mutation, Not assayed or wild type, cell growth assay) PMID:9230309; mis6delta (deletion, microscopy) PMID:20473289; mis6delta (deletion, microscopy) PMID:23697806
- mlo1: mlo1+ (wild_type, Overexpression, cell growth assay) PMID:8972853
- mlo2: mlo2+ (wild_type, Overexpression, cell growth assay) PMID:8972853
- mlo3 (RNA-binding protein Mlo3): mlo3+ (wild_type, Overexpression, cell growth assay) PMID:8972853
- mmf1: mmf1delta (deletion, microscopy) PMID:20473289; mmf1delta (deletion, microscopy) PMID:23697806; mmf1delta (deletion, cell growth assay) PMID:12185840
- mmi1: mmi1-(301-488) (partial_amino_acid_deletion, Not assayed or wild type, cell growth assay) PMID:32546512; mmi1delta (deletion, microscopy) PMID:20473289; mmi1delta (deletion, microscopy) PMID:23697806; 6 more
- mmm1: mmm1delta (deletion, microscopy) PMID:20473289; mmm1delta (deletion, microscopy) PMID:23697806
- mnn9: mnn9delta (deletion, microscopy) PMID:20473289; mnn9delta (deletion, microscopy) PMID:23697806
- mob1: mob1delta (deletion, microscopy) PMID:20473289; mob1delta (deletion, microscopy) PMID:23697806; mob1delta (deletion, cell growth assay) PMID:12618370; 1 more
- mob2: mob2delta (deletion, microscopy) PMID:20473289; mob2delta (deletion, microscopy) PMID:23697806; mob2delta (deletion, cell growth assay) PMID:12456722
- mog1: mog1delta (deletion, microscopy) PMID:20473289; mog1delta (deletion, microscopy) PMID:23697806
- mor2: mor2+ (wild_type, Overexpression, cell growth assay) PMID:12234926; mor2-786 (nucleotide_mutation, Not assayed or wild type, cell growth assay) PMID:23649273; mor2delta (deletion, microscopy) PMID:20473289; 2 more
- mot1 (TATA-binding protein-associated factor Mot1): mot1delta (deletion, microscopy) PMID:20473289; mot1delta (deletion, microscopy) PMID:23697806
- mpe1: mpe1delta (deletion, microscopy) PMID:20473289; mpe1delta (deletion, microscopy) PMID:23697806
- mpf1: mpf1+ (wild_type, Overexpression, cell growth assay) PMID:21340088
- mpf2: mpf2+ (wild_type, Overexpression, cell growth assay) PMID:21340088
- mpg1: mpg1delta (deletion, microscopy) PMID:20473289; mpg1delta (deletion, microscopy) PMID:23697806; mpg1delta (deletion, cell growth assay) PMID:16049679
- mph1: mph1+ (wild_type, Overexpression, cell growth assay) PMID:22184248
- mpi1: mpi1delta (deletion, microscopy) PMID:20473289; mpi1delta (deletion, microscopy) PMID:23697806
- mpo1 (fatty acid alpha-oxygenase Mpo1): mpo1delta (deletion, microscopy) PMID:20473289; mpo1delta (deletion, microscopy) PMID:23697806
- mpp10: mpp10delta (deletion, microscopy) PMID:20473289; mpp10delta (deletion, microscopy) PMID:23697806
- mra1: mra1delta (deletion, microscopy) PMID:20473289; mra1delta (deletion, microscopy) PMID:23697806; mra1delta (deletion, cell growth assay) PMID:15797925; 1 more
- mrd1: mrd1delta (deletion, microscopy) PMID:20473289; mrd1delta (deletion, microscopy) PMID:23697806
- mrm202 (2' O-ribose methyltransferase Mrm2-like protein): mrm202delta (deletion, microscopy) PMID:20473289; mrm202delta (deletion, microscopy) PMID:23697806
- mrp1: mrp1-ST54B (partial_nucleotide_deletion, Not assayed or wild type, cell growth assay) PMID:8948095; mrp1-TOdel (partial_nucleotide_deletion, Not assayed or wild type, cell growth assay) PMID:8948095; mrp1-3'END (partial_nucleotide_deletion, Not assayed or wild type, cell growth assay) PMID:8948095; 7 more
- mrp10: mrp10delta (deletion, microscopy) PMID:20473289; mrp10delta (deletion, microscopy) PMID:23697806; mrp10+ (wild_type, Overexpression, cell growth assay) PMID:21340088
- mrp11: mrp11delta (deletion, microscopy) PMID:20473289; mrp11delta (deletion, microscopy) PMID:23697806
- mrp17: mrp17delta (deletion, microscopy) PMID:20473289; mrp17delta (deletion, microscopy) PMID:23697806
- mrp2 (mitochondrial 37S ribosomal protein uS14m): mrp2delta (deletion, microscopy) PMID:20473289; mrp2delta (deletion, microscopy) PMID:23697806
- mrp20: mrp20delta (deletion, microscopy) PMID:20473289; mrp20delta (deletion, microscopy) PMID:23697806
- mrp21: mrp21delta (deletion, microscopy) PMID:20473289; mrp21delta (deletion, microscopy) PMID:23697806
- mrp4: mrp4delta (deletion, microscopy) PMID:20473289; mrp4delta (deletion, microscopy) PMID:23697806
- mrp5 (mitochondrial 37S ribosomal protein uS5m): mrp5delta (deletion, microscopy) PMID:20473289; mrp5delta (deletion, microscopy) PMID:23697806
- mrp51: mrp51delta (deletion, microscopy) PMID:20473289; mrp51delta (deletion, microscopy) PMID:23697806; mrp51delta (deletion, cell growth assay) PMID:34634819
- mrp7: mrp7delta (deletion, microscopy) PMID:20473289; mrp7delta (deletion, microscopy) PMID:23697806
- mrpl10: mrpl10delta (deletion, microscopy) PMID:20473289; mrpl10delta (deletion, microscopy) PMID:23697806
- mrpl12: mrpl12delta (deletion, microscopy) PMID:20473289; mrpl12delta (deletion, microscopy) PMID:23697806
- mrpl15: mrpl15delta (deletion, microscopy) PMID:20473289; mrpl15delta (deletion, microscopy) PMID:23697806
- mrpl16 (mitochondrial 54S ribosomal protein uL16m): mrpl16delta (deletion, microscopy) PMID:20473289; mrpl16delta (deletion, microscopy) PMID:23697806
- mrpl17: mrpl17delta (deletion, microscopy) PMID:20473289; mrpl17delta (deletion, microscopy) PMID:23697806
- mrpl19: mrpl19delta (deletion, microscopy) PMID:20473289; mrpl19delta (deletion, microscopy) PMID:23697806
- mrpl20: mrpl20delta (deletion, microscopy) PMID:20473289; mrpl20delta (deletion, microscopy) PMID:23697806
- mrpl22: mrpl22delta (deletion, microscopy) PMID:20473289; mrpl22delta (deletion, microscopy) PMID:23697806
- mrpl23 (mitochondrial 54S ribosomal protein uL13m): mrpl23delta (deletion, microscopy) PMID:20473289; mrpl23delta (deletion, microscopy) PMID:23697806
- mrpl24: mrpl24delta (deletion, microscopy) PMID:20473289; mrpl24delta (deletion, microscopy) PMID:23697806
- mrpl25: mrpl25delta (deletion, microscopy) PMID:20473289; mrpl25delta (deletion, microscopy) PMID:23697806
- mrpl27 (mitochondrial ribosomal protein subunit L27): mrpl27delta (deletion, microscopy) PMID:20473289; mrpl27delta (deletion, microscopy) PMID:23697806
- mrpl28: mrpl28delta (deletion, microscopy) PMID:20473289; mrpl28delta (deletion, microscopy) PMID:23697806
- mrpl3: mrpl3delta (deletion, microscopy) PMID:20473289; mrpl3delta (deletion, microscopy) PMID:23697806
- mrpl31: mrpl31delta (deletion, microscopy) PMID:20473289; mrpl31delta (deletion, microscopy) PMID:23697806
- mrpl32: mrpl32delta (deletion, microscopy) PMID:20473289; mrpl32delta (deletion, microscopy) PMID:23697806
- mrpl33: mrpl33delta (deletion, microscopy) PMID:20473289; mrpl33delta (deletion, microscopy) PMID:23697806
- mrpl35: mrpl35delta (deletion, microscopy) PMID:20473289; mrpl35delta (deletion, microscopy) PMID:23697806
- mrpl37: mrpl37delta (deletion, microscopy) PMID:20473289; mrpl37delta (deletion, microscopy) PMID:23697806
- mrpl38 (mitochondrial 54S ribosomal protein uL14m Mrpl38): mrpl38delta (deletion, microscopy) PMID:20473289; mrpl38delta (deletion, microscopy) PMID:23697806
- mrpl4: mrpl4delta (deletion, microscopy) PMID:20473289; mrpl4delta (deletion, microscopy) PMID:23697806
- mrpl40: mrpl40delta (deletion, microscopy) PMID:20473289; mrpl40delta (deletion, microscopy) PMID:23697806
- mrpl51: mrpl51delta (deletion, microscopy) PMID:20473289; mrpl51delta (deletion, microscopy) PMID:23697806
- mrpl6: mrpl6delta (deletion, microscopy) PMID:20473289; mrpl6delta (deletion, microscopy) PMID:23697806
- mrpl7: mrpl7delta (deletion, microscopy) PMID:20473289; mrpl7delta (deletion, microscopy) PMID:23697806
- mrpl8: mrpl8delta (deletion, microscopy) PMID:20473289; mrpl8delta (deletion, microscopy) PMID:23697806; mrpl8delta (deletion, cell growth assay) PMID:12618370
- mrpl9: mrpl9delta (deletion, microscopy) PMID:20473289; mrpl9delta (deletion, microscopy) PMID:23697806
- mrps12: mrps12delta (deletion, microscopy) PMID:20473289; mrps12delta (deletion, microscopy) PMID:23697806
- mrps16: mrps16delta (deletion, microscopy) PMID:20473289; mrps16delta (deletion, microscopy) PMID:23697806
- mrps17: mrps17delta (deletion, microscopy) PMID:20473289; mrps17delta (deletion, microscopy) PMID:23697806
- mrps18: mrps18delta (deletion, microscopy) PMID:20473289; mrps18delta (deletion, microscopy) PMID:23697806
- mrps26 (protein Mrps26): mrps26delta (deletion, microscopy) PMID:20473289; mrps26delta (deletion, microscopy) PMID:23697806
- mrps28: mrps28delta (deletion, microscopy) PMID:20473289; mrps28delta (deletion, microscopy) PMID:23697806
- mrps8: mrps8delta (deletion, microscopy) PMID:20473289; mrps8delta (deletion, microscopy) PMID:23697806
- mrps9: mrps9delta (deletion, microscopy) PMID:20473289; mrps9delta (deletion, microscopy) PMID:23697806
- mrs1: msr1delta (deletion, microscopy) PMID:20473289; msr1delta (deletion, microscopy) PMID:23697806
- mrs6: mrs6delta (deletion, microscopy) PMID:20473289; mrs6delta (deletion, microscopy) PMID:23697806
- mrx14: mrx14delta (deletion, microscopy) PMID:20473289; mrx14delta (deletion, microscopy) PMID:23697806
- mse1: mse1delta (deletion, microscopy) PMID:20473289; mse1delta (deletion, microscopy) PMID:23697806
- msf1 (phenylalanyl-tRNA synthetase): msf1delta (deletion, microscopy) PMID:20473289; msf1delta (deletion, microscopy) PMID:23697806; msf1+ (wild_type, Overexpression, cell growth assay) PMID:21340088
- msi2: msi2delta (deletion, microscopy) PMID:20473289; msi2delta (deletion, microscopy) PMID:23697806; msi2+ (wild_type, Overexpression, cell growth assay) PMID:21340088
- msk1: msk1delta (deletion, microscopy) PMID:20473289; msk1delta (deletion, microscopy) PMID:23697806
- msl1: msl1delta (deletion, microscopy) PMID:20473289; msl1delta (deletion, microscopy) PMID:23697806
- msm1: msm1delta (deletion, microscopy) PMID:20473289; msm1delta (deletion, microscopy) PMID:23697806
- msn5: msn5+ (wild_type, Overexpression, cell growth assay) PMID:21340088
- mso1: mso1delta (deletion, microscopy) PMID:23697806
- msp1: msp1+ (wild_type, Overexpression, cell growth assay) PMID:30658998; msp1-P300S (amino_acid_mutation, Not assayed or wild type, cell growth assay) PMID:30658998; msp1-L876P (amino_acid_mutation, Not assayed or wild type, cell growth assay) PMID:30658998; 9 more
- mss116: mss116+ (wild_type, Overexpression, cell growth assay) PMID:21340088
- mst1: mst1delta (deletion, microscopy) PMID:20473289; mst1delta (deletion, microscopy) PMID:23697806; mst1-L271P (amino_acid_mutation, Not assayed or wild type, cell growth assay) PMID:19915592; 1 more
- msw1: msw1delta (deletion, microscopy) PMID:20473289; msw1delta (deletion, microscopy) PMID:23697806
- mtf1: mtf1delta (deletion, microscopy) PMID:20473289; mtf1delta (deletion, microscopy) PMID:23697806; mtf1delta (deletion, microscopy) PMID:21357609
- mtg2: mtg2delta (deletion, microscopy) PMID:20473289; mtg2delta (deletion, microscopy) PMID:23697806
- mtl1: mtl1delta (deletion, microscopy) PMID:20473289; mtl1delta (deletion, microscopy) PMID:23697806
- mtm1: mtm1delta (deletion, microscopy) PMID:20473289; mtm1delta (deletion, microscopy) PMID:23697806
- mtr10: mtr10+ (wild_type, Overexpression, cell growth assay) PMID:21340088; mtr10delta (deletion, microscopy) PMID:20473289; mtr10delta (deletion, microscopy) PMID:23697806
- mtr3: mtr3delta (deletion, microscopy) PMID:20473289; mtr3delta (deletion, microscopy) PMID:23697806

Phenotype: inviable vegetative cell population
A cell population phenotype in which all cells in the population are inviable in the vegetative growth phase of the life cycle.
Identifier: FYPO:0002061
Synonyms: inviable cell population during vegetative growth; lethal in vegetative cell population
Parent terms: is a inviable cell population
